# STAT2

Organism: Homo sapiens
Source: Harmonizome dataset ENCODE Transcription Factor Targets
Set type: transcription factor
Association: target gene-transcription factor associations by binding of transcription factor near transcription start site of gene
Measurement: transcription factor DNA-binding by ChIP-seq

signal transducer and activator of transcription 2, 113kDa. The protein encoded by this gene is a member of the STAT protein family. In response to cytokines and growth factors, STAT family members are phosphorylated by the receptor associated kinases, and then form homo- or heterodimers that translocate to the cell nucleus where they act as transcription activators. In response to interferon (IFN), this protein forms a complex with STAT1 and IFN regulatory factor family protein p48 (ISGF3G), in which this protein acts as a transactivator, but lacks the ability to bind DNA directly. Transcription adaptor P300/CBP (EP300/CREBBP) has been shown to interact specifically with this protein, which is thought to be involved in the process of blocking IFN-alpha response by adenovirus. Multiple transcript variants encoding different isoforms have been found for this gene. [provided by RefSeq, Mar 2010] (NCBI Entrez Gene Database, 6773)

Genes (249):
ABCB8, ACAA1, ADAMTS3, ADAMTS6, ADPRS, AIM2, AKT2, ANKFY1, ANKRD45, ANXA2R, APOL1, APOL2, APOL6, ARHGAP11B, ARL5B, ARRDC4, ATP13A1, AZI2, B2M, BAG1, BAK1, BATF2, BLZF1, BRCA2, BST2,
BUB1, CARINH, CBX3, CCDC9, CD274, CD33, CD68, CDK17, CHMP5, CMPK2, CMTR1, CNP, CREBRF, CRKL, CSF1, CUTA, CWF19L1, CYBC1, DCLRE1C, DCP1A, DDX3X, DDX60, DDX60L, DGCR8, DGKE,
DGLUCY, DHX15, DHX58, DNAJA1, DTX3L, EARS2, ECE1, EHD4, EIF2AK2, ENY2, EPSTI1, EXOSC9, FAM20B, FBXO36, FOXP1, GCLM, GMPR, GNB4, GNG5, GSTK1, GTPBP2, HELZ2, HEMGN, HEMK2, HERC5,
HERC6, HEXD, HIRA, HLA-E, HNRNPA2B1, HNRNPD, HNRNPR, HSPA1L, ICAM1, IFI16, IFI27, IFI35, IFI44L, IFI6, IFIH1, IFIT1, IFIT2, IFIT3, IFIT5, IFITM1, IFITM2, IFITM3, IRF1, IRF2, IRF7,
IRF9, ISG15, ISG20, KCTD14, KIF2A, KLHL6, KMT2E, LAP3, LGALS3BP, LGALS9, LINC01011, LNPEP, LOC153684, LOC648691, LOC728743, MAD2L1BP, MAGOHB, MAK, MDC1, MED16, MIR1205, MIR17, MIR18A, MIR19A, MIR19B1,
MIR20A, MIR4529, MIR4738, MIR641, MIR92A1, MIR92B, MOV10, MRPL40, MT2A, MUC1, MX1, MX2, MYD88, N4BP1, NADK, NAMPT, NAPA, NBN, NCOA7, NKAIN1, NME7, NMI, NUDCD1, OAS1, OAS2,
OAS3, OASL, OGFOD3, OGFR, PARP10, PARP12, PARP14, PARP9, PGAM1, PHF11, PI4K2B, PLSCR1, PML, PNPT1, PNRC2, POLR1B, POU3F2, PPP2R2A, PRAME, PRKCE, PSMA3, RANBP1, RBBP6, RBCK1, RBM43,
RFC2, RIGI, RNU11, RSAD2, RTP4, SAMD9, SAMD9L, SAMHD1, SAP130, SCAMP1, SCN9A, SCYL3, SDE2, SEMA4B, SHFL, SLC25A44, SLFN12, SLFN5, SMARCA5, SNHG32, SNORA67, SNORD12B, SNORD12C, SNORD48, SOCS1,
SP100, SP110, SP140L, SSBP1, SSR1, STARD5, STAT1, STAT2, STAT3, STX16, STX16-NPEPL1, SYNGAP1, TDRD7, TENT5A, TMEM140, TMEM62, TMPO, TNFSF10, TOMM22, TOR1AIP1, TRIM14, TRIM21, TRIM22, TRIM25, TRIM38,
TRIM5, TRIM56, TRIP12, TRMT2A, TXNIP, UBA7, UBE2L6, UBFD1, UBR1, UNC93B1, UNK, USF1, USP18, WARS1, WBP4, WDR25, XAF1, XRN1, YDJC, ZC3HAV1, ZFAS1, ZNF107, ZNFX1, ZSCAN31

Link: http://www.ncbi.nlm.nih.gov/gene/6773
